GOBP_DECIDUALIZATION
Homo sapiens, MSigDB 2026.2.Hs, GO biological process

decidualization

Exact source: GO:0046697

Members (16):
NDP, STC2, DCAF13, PPARD, SPP1, PARP1, GHSR, TPPP3, VDR, TCF23, GHRL, NDRG3, BSG, PTN, PARP2, STC1
